Gene list: fbxo44
Organism: Homo sapiens
Source: Harmonizome dataset GeneRIF Biological Term Annotations
Set type: biological term
Association: gene-biological term associations from literature-supported statements describing functions of genes
Measurement: association by literature curation
F-box protein 44. This gene encodes a member of the F-box protein family which is characterized by an approximately 40 amino acid motif, the F-box. The F-box proteins constitute one of the four subunits of the ubiquitin protein ligase complex called SCFs (SKP1-cullin-F-box), which function in phosphorylation-dependent ubiquitination. The F-box proteins are divided into 3 classes: Fbws containing WD-40 domains, Fbls containing leucine-rich repeats, and Fbxs containing either different protein-protein interaction modules or no recognizable motifs. The protein encoded by this gene belongs to the Fbxs class. It is also a member of the NFB42 (neural F Box 42 kDa) family, similar to F-box only protein 2 and F-box only protein 6. Several alternatively spliced transcript variants encoding two distinct isoforms have been found for this gene. [provided by RefSeq, Feb 2015] (NCBI Entrez Gene Database, 93611)

Genes (2):
BRCA1, FBXO44
